spermatogenic failure 90
Homo sapiens, Alliance of Genome Resources disease annotations

A spermatogenic failure characterized by asthenozoospermia that has material basis in homozygous or compound heterozygous mutation in the ARMC12 gene on chromosome 6p21.31.

Identifier: DOID:0070589
Synonyms: SPGF90
Parent terms: is a autosomal recessive disease; is a spermatogenic failure
Evidence codes: IAGP association of genotype and phenotype

Associated genes (1):
- ARMC12 (armadillo repeat containing 12): implicated, IAGP
